Organism: Caenorhabditis elegans
Source: WormEnrichr library GO Biological Process 2018
Set type: genes annotated to a Gene Ontology biological process

Genes (10):
- H35B03.2 (Ribonuclease P protein subunit p30)
- rbd-1 (RRM domain-containing protein)
- rde-8 (RNase NYN domain-containing protein)
- popl-7 (Protein kish)
- rnh-1.0 (Ribonuclease H1;ribonuclease H)
- K12D12.5 (RNase H domain-containing protein)
- rnh-1.1 (ribonuclease H)
- T09F3.5 (RNase H type-1 domain-containing protein)
- popl-1 (Ribonucleases P/MRP protein subunit popl-1)
- rnh-1.3 (RNase H type-1 domain-containing protein)

Set: RNA phosphodiester bond hydrolysis, endonucleolytic (GO:0090502)
